decreased embryonic cilium length
Mus musculus (genes given as human orthologs), Harmonizome dataset MPO Gene-Phenotype Associations

reduced length of the cilia of the mouse embryo found on the cells of the embryonic node (Mammalian Phenotype Ontology, MP_0011998)

Link: http://www.informatics.jax.org/searches/Phat.cgi?id=MP:0011998
Set type: phenotype
Association: gene-phenotype associations from phenotyping studies of knockout mice
Measurement: association by various assays depending on phenotype

Genes (8):
- MBD4 (methyl-CpG binding domain 4, DNA glycosylase)
- IFT122 (intraflagellar transport 122)
- IFT38 (intraflagellar transport 38)
- NOTO (notochord homeobox)
- FOXJ1 (forkhead box J1)
- B9D1 (B9 domain containing 1)
- DYNC2LI1 (dynein cytoplasmic 2 light intermediate chain 1)
- MKS1 (MKS transition zone complex subunit 1)
